Diaphragmatic eventration
Homo sapiens, Human Phenotype Ontology gene annotations

A congenital failure of muscular development of part or all of one or both hemidiaphragms, resulting in superior displacement of abdominal viscera and altered lung development.

Identifier: HP:0009110
Parent terms: is a Abnormality of the diaphragm

Genes with this phenotype in their diseases (22):
- LRP2 (LDL receptor related protein 2): Donnai-Barrow syndrome (OMIM:222448, 50%)
- MTM1 (myotubularin 1): X-linked myotubular myopathy (OMIM:310400)
- ASNS (asparagine synthetase (glutamine-hydrolyzing)): congenital microcephaly - severe encephalopathy - progressive cerebral atrophy syndrome (OMIM:615574, 2/2)
- IGHMBP2 (immunoglobulin mu DNA binding protein 2): autosomal recessive distal spinal muscular atrophy 1 (OMIM:604320, 11/11)
- REEP1 (receptor accessory protein 1): spinal muscular atrophy, distal, autosomal recessive, 6 (OMIM:620011, 1/1)
- WT1 (WT1 transcription factor): Meacham Winn Culler Syndrome (OMIM:608978, 2/13)
- TRIP4 (thyroid hormone receptor interactor 4): spinal muscular atrophy with congenital bone fractures 1 (OMIM:616866)
- ERF (ETS2 repressor factor): Chitayat syndrome (OMIM:617180, 1/6)
- MEGF10 (multiple EGF like domains 10): MEGF10-related myopathy (OMIM:614399, 6/9)
- ZNF699 (zinc finger protein 699): DEGCAGS syndrome (OMIM:619488, 1/13)
- ARID2 (AT-rich interaction domain 2): Coffin-Siris syndrome 6 (OMIM:617808, 1/4)
- MYOD1 (myogenic differentiation 1): myopathy, congenital, with diaphragmatic defects, respiratory insufficiency, and dysmorphic facies (OMIM:618975, 1/3)
- DNAJC19 (DnaJ heat shock protein family (Hsp40) member C19): 3-methylglutaconic aciduria type 5 (OMIM:610198, 2/18); Dilated cardiomyopathy with ataxia (ORPHA:66634, very rare)
- ALDH1A2 (aldehyde dehydrogenase 1 family member A2): diaphragmatic hernia 4, with cardiovascular defects (OMIM:620025, 2/3)
- CHRNG (cholinergic receptor nicotinic gamma subunit): autosomal recessive multiple pterygium syndrome (OMIM:265000)
- PLOD3 (procollagen-lysine,2-oxoglutarate 5-dioxygenase 3): bone fragility with contractures, arterial rupture, and deafness (OMIM:612394, 1/1)
- MEGF8 (multiple EGF like domains 8): MEGF8-related Carpenter syndrome (OMIM:614976, 1/5)
- POLR1A (RNA polymerase I subunit A): acrofacial dysostosis Cincinnati type (OMIM:616462, 1/1)
- GNB2 (G protein subunit beta 2): neurodevelopmental disorder with hypotonia and dysmorphic facies (OMIM:619503, 1/12)
- MYCN (MYCN proto-oncogene, bHLH transcription factor): Megalencephaly-Polydactyly Syndrome (OMIM:620748, 1/1)
- ZFPM2 (zinc finger protein, FOG family member 2): diaphragmatic hernia 3 (OMIM:610187, 2/4)
- STRA6 (signaling receptor and transporter of retinol STRA6): microphthalmia, syndromic 9 (OMIM:601186)
